GO term: cyclic-nucleotide phosphodiesterase activity
Species: Aspergillus nidulans FGSC A4
Database: Gene Ontology annotations
Description: Catalysis of the reaction: a nucleoside cyclic phosphate + H2O = a nucleoside phosphate.
Identifier: GO:0004112
Parent terms: is a phosphoric diester hydrolase activity
Child terms with annotated genes: 3',5'-cyclic-nucleotide phosphodiesterase activity (2)
Aspect: molecular function
Evidence codes: IBA biological aspect of ancestor

Genes annotated directly: enables, IBA (4):
- ANIA_00464 (metallophosphatase domain-containing protein)
- ANIA_02476 (metallophosphatase domain-containing protein)
- ANIA_10532 (metallophosphatase domain-containing protein)
- rglC

Further genes annotated to more specific terms (2):
pdeA pdeB
